Relations of Homo sapiens FPR3 in curated interaction databases, through Pathway Commons

FPR3 interacts with SOST (IntAct/BioGRID) [PMID 22206666].